Organism: Homo sapiens
Source: ChEA3 tissue library, prostate
Content: genes co-expressed with the factor in samples of this tissue

Co-expressed genes (300):
TRIM72, ZNF788P, CACNA1A, C2orf81, ZNF554, BCAS4, CA5A, KIF6, SAG, C5AR2, ZNF556, ZNF785, ZNF713, TRMT9B, ZNF70, ZNF674, LAIR1, ABCC9, ORAI2, SLC28A2, PCDHB1, ZNF383, ZNF665, PLA2G4C, RAD51D,
NIBAN3, SLC7A14, DNAAF1, ANKS4B, CRYBB2P1, MTO1, CTCFL, CCR4, ZNF766, TCF23, ZNF382, TSLIG3C, C5AR1, FAM227A, LRRC57, AC156455.2, PTGES3L, SCAND2P, ZBTB8B, ZBTB8A, TMEM266, PDE4C, KLHL6, KIR3DX1, P2RX5-TAX1BP3,
CFAP92, HIF3A, CACNG8, RP11-307A17.2, RILPL1, ZNF101, ZNF611, ZNF791, SPN, HINFP, MEFV, CHST12, NKAP, GPR155, ZNF8, TSPAN10, RPS6KA5, NANOG, NLRC3, OR7D2, RRN3P3, ZNF506, HERC2P8, ZNF774, HERC2P5,
ZNF793, TLCD2, ZC3H12D, ZSCAN5A, SLC60A2, FOXL2NB, FAM221A, SLC35E3, SCIMP, ABRAXAS1, FCAR, CSF2RA, FRRS1L, PGBD4, AP4S1, USHBP1, CHST6, CCL22, GABPB2, WHAMMP3, MRPS17P1, NQO2, TAF8, MYO15A, SLC24A4,
CYB5R5, ZNF347, COL28A1, DRC8, HCAR1, NMNAT1, GEMIN6, DAPK2, IL12RB1, GOLGA8R, RP11-286N22.8, RP11-586D19.1, RP11-551L14.4, DLEU1, ITK, CORIN, SLC27A5, TRIM73, RNF125, WDR31, ZKSCAN3, ZNF829, NEK5, ESR2, MORN3,
RP5-1000K24.2, HYKK, ZNF557, AP1M1, SLITRK5, NPFFR1, ATCAY, DMAC2L, TRMT10B, PAAF1, GTF2IRD2, DISP2, SIGLEC10, CHRNA7, RP11-44D5.1, ZDHHC15, RNFT2, ZNF527, ZNF273, ZBTB25, DCDC1, ZNF44, ZNF891, SYNE3, ZNF333,
XKR4, ZC3H6, MCF2L2, ZNF19, ACSF3, TMEM106A, ZFP82, ZNF546, SLC25A45, SYNPO2L, ZNF660, PDZD7, SLC4A8, ZNF850, MAGI2, LRMDA, SSTR2, DNAAF4, AMD1P4, ACKR2, DDX25, CTD-2521M24.4, P2RX7, MOBP, SLC14A2,
ZFP14, SLFN12L, PCDHA4, C4orf36, CCDC30, ARL10, DHODH, RP11-111M22.2, HELB, RPL32P3, ACBD7, CTD-2026D20.3, ABCA9, IGSF6, TMEM192, SCRG1, ZNF570, RBM22P2, CRPPA, SLC2A11, SLC26A8, KLHL33, SPIRE2, ACAP1, LRRC74B,
LINC02210, OPA3, ALG14, LYPD5, ASPA, ZNF500, TMEM116, MAP4K1, RPP14, TTC7B, CD84, TOGARAM2, GPR82, OPHN1, TEX9, RILPL2, PHACTR1, ATP1A4, RYR3, PRR19, WTIP, NRDE2, LRTOMT, CD226, ACOT11,
PPP5D1P, KLRK1, KIAA2012, RP11-455G16.1, OLA1P3, ACSBG1, ZNF26, SNX29, QPRT, RP11-15G8.1, TCEANC2, FAAP24, CDC20B, SEPTIN7P2, RP11-10O17.1, CFAP97D1, CATSPERG, STAG3L2, PPP2R2B, ZNF519, LILRA2, LTO1, AC073065.3, TCAF2, ZNF200,
NSRP1, SPINK9, ZNF445, ELMO1, PKD1L2, ANKLE1, KLRD1, C3orf70, NTRK3, ST3GAL2, ZNF169, SGK3, AC016712.1, ABHD1, LRCH3, SLC25A16, RP11-308D16.2, MSH5, MACROD2, ZNF431, ALG11, SNX29P2, SPATA17, RP11-468E2.4, HEMK1,
GALNT16, CTB-167G5.6, ZNF667, CCDC122, PEX26, SFXN2, METTL21A, GALR1, RP11-74M13.4, ZNF268, ZNF234, TMEM236, SCN3B, PIGL, SLC1A6, PEAK1, SVOP, USP49, CTD-2245F17.3, PLEKHA5, ABCA6, ZNF396, LCTL, CNKSR3, INMT

Transcription factor: IKZF3 (IKAROS family zinc finger 3)
